Organism: Homo sapiens
Source: Alliance of Genome Resources disease annotations
Evidence codes: IAGP association of genotype and phenotype

Associated genes (1):
- CYB5A (cytochrome b5 type A): implicated, IAGP

Disease: methemoglobinemia and ambiguous genitalia
A disorder of sexual development characterized by severely reduced 17,20-lyase activity of CYP17A1, sex steroid deficiency with no deficiency in glucocorticoid and mineralocorticoid reserves, absent or disturbed pubertal development, and mild to severe methemoglobinemia that has material basis in homozygous or compound heterozygous mutation in the CYB5A gene on chromosome 18q22.3.
Identifier: DOID:0112316
Synonyms: CYB5A-related condition; METAG; methemoglobinemia due to deficiency of cytochrome B5; methemoglobinemia type IV; pure isolated 17,20-lyase deficiency
Parent terms: is a autosomal recessive disease; is a methemoglobinemia; is a disorder of sexual development
